Organism: Mus musculus
Source: ChIP-Atlas target genes
Method: ChIP-seq peaks within 5 kb of the transcription start site, averaged over public experiments; at most 1,000 genes are listed

Genes ranked by mean peak score (5):
- Nicn1 (nicolin 1)
- Amt (aminomethyltransferase)
- Tcstv3 (2 cell stage variable group member 3)
- Scn8a (sodium channel, voltage-gated, type VIII, alpha)
- Trp53 (transformation related protein 53)

Factor: Smyd2 (SET and MYND domain containing 2)
